# NLK (nemo like kinase)

Organism: Homo sapiens
Source: KEA3, The Kinase Library library
Content: substrates predicted from peptide-array kinase motifs

Predicted substrates (721):
SPEG, LSP1, PRP4K, BRME1, HR, CCDC74A, AP1G1, FHDC1, TTN, SP7, FOXK1, MICAL3, PHF10, DESI1, ZNF263, HLCS, ZNF397, DUSP16, BIVM-ERCC5, GSTA2, POLR1F, UCKL1, SETD5, ZFPM1, GRIP2,
LMO7, DCAF15, NECAB2, PLEKHF1, TANC2, EPN3, ZNF473, PALLD, KIAA0408, BCL11B, DLG5, NFATC1, SIK3, CABIN1, GSTA3, MPHOSPH9, POC5, STIM2, KIAA1217, YIPF1, ITPKB, MEF2D, ANKHD1, SSU72, TCF3,
TNFRSF1A, SOWAHB, ATL3, ARHGEF37, DBN1, PGR, IREB2, MKNK1, LMOD2, GOLGA4, MEX3A, NRM, ZNF148, ANKRD17, CNKSR1, SEC24B, THEMIS, PHF1, CABLES1, MTA2, RELL1, PHF3, MAGI3, TPR, CRTC1,
TEPSIN, ARID4A, TCP11L1, MISP3, LRBA, RBM4, ENOX1, STIL, REXO1, DDX23, MGA, DTX3L, SYN2, VAV3, DNM3, SEMA4C, NOCT, BTBD10, DDHD1, PLEKHM3, SMN2, SRSF11, CEP350, SRRM1, AKAP11,
CELSR3, RAB4A, TTC28, INF2, SYTL4, RBM8A, NACA, TRPS1, BRSK2, RITA1, PHIP, PLEKHG5, CIT, CLASRP, SYDE1, BCOR, ASH1L, AMMECR1L, ARRDC1, AMBRA1, CTNNBL1, MCOLN1, HIVEP3, ITCH, TAF4B,
IRS1, NFATC2, FOXM1, RPGR, RAVER1, HCFC1, NEBL, GFPT1, COIL, TJAP1, DDX20, PPP1R1A, EMSY, SP4, MPLKIP, SRGAP2, ORC1, CD28, AMOTL1, PHRF1, BCL9L, MKI67, AFF1, SGPP1, PALMD,
HDAC4, SPATA2L, THAP4, MAP1B, AHNAK, KCNAB2, MSL1, SLBP, CEP72, GPATCH2L, LMNA, MYCN, BCL9, NF1, ARHGEF6, TBKBP1, EPS15L1, HCN2, MAST1, SACK1H, KIF19, SNRNP200, BEND5, HP1BP3, AQP5,
TRIP10, SRPRA, PPL, SH2D4A, FERMT2, MYOCD, BUD13, ARHGEF40, MYCBP2, N4BP3, PTH1R, RBMXL1, GART, ADD3, BAZ1A, BLTP3A, LSM11, MMP14, TRIM59, CNOT10, MAP2K1, CEP170, FXYD1, ATAD2, MAST2,
BBC3, IPO4, RBL2, BARD1, RANBP2, TBX21, KIF1C, DLGAP1, NRG1, CRTC2, SCNM1, IQCC, ARHGAP4, SPATA18, SRCAP, USP24, PPIP5K1, TRPC6, FLNB, MAPKBP1, PTBP3, PTTG1, AMOT, SIPA1L2, ASXL2,
RPAIN, ACOT2, MAP3K11, SRRM2, DALRD3, HPS3, TMIGD2, AKAP1, SLF2, NR3C1, CCDC8, ZDHHC8, AKIRIN1, NFATC2IP, PPP2R3A, TNRC18, RGL3, ARHGEF18, CDC5L, CARD11, MINDY1, BICD2, TOR4A, NUMA1, AJUBA,
DNMT1, BEST3, PRR36, AKAP13, MPRIP, NFIX, ATRX, NFATC3, MTUS1, RBM15, CASKIN1, DST, EML4, BCL6, DGKZ, TXNRD3, RB1, RBL1, CCP110, TRAFD1, RASAL2, SHROOM1, CDCA5, REV3L, UBN2,
TAF3, AAK1, SMPD4, LMNB2, LSR, ZSCAN5A, NAV1, HMGXB4, RPS6KB2, PRRC2A, STMN2, LMNB1, ANKRD34A, AFF3, AFAP1L1, RNF169, RNF123, ZC3H12A, SAC3D1, MIDEAS, MIER2, FOXP1, FNDC3B, TP53BP2, BLTP1,
FRMD4A, ZNF324, NKX2-4, SLC12A9, MED13, CHAMP1, MAP7, ARHGEF1, DIP2B, GSR, MAP1S, MYO9A, RFC1, TET3, MYC, EXO1, AMPH, KMT2E, PLA2G4A, CARMIL1, MICALL2, TRERF1, RANBP10, CEP135, ZNF609,
CREBZF, WDFY4, MAST3, PRR14, SUPT5H, MCRIP1, SCAF11, BOP1, RIMBP2, FANCE, SUV39H1, AHNAK2, BAP1, ITPRID2, RPTOR, MECP2, CDC6, SH3BP1, MALT1, GFPT2, MAP3K21, ANK2, CRACD, PPP1R13L, PKN1,
RREB1, KCTD5, BCL11A, CFAP97, TROAP, NAB2, PPP1R18, DAB2IP, KIAA0753, PCNX3, ETS2, ARHGEF16, POM121C, JCAD, NKX2-2, ESAM, STAT3, MYBL2, GAREM2, PTTG2, RBM14, PPARGC1B, ZNF532, LIMD1, PPP6R2,
NCOR2, SEPTIN5, ARHGAP11A, NOP9, NAPRT, CNOT2, FOXO1, SRSF2, RAI1, CDR2L, PRR12, FAT2, LBR, FAM111A, RAPGEF3, MAVS, PERM1, BRD10, ZNF592, SPHK2, CABLES2, ZNF608, NEDD1, NAA30, MLLT10,
FILIP1, PPP1R35, ARID1A, SHANK3, ATP2A3, PPFIA4, FMN1, ACD, GRIP1, MTX1, CDC42EP1, SMN1, WWC1, APC, AHCTF1, CARHSP1, ETS1, ERCC5, FASN, CRY2, ISCU, HDAC9, DLX6, SACK1D, GAS2L1,
PXN, VPS37D, BTBD7, SSX2IP, CCDC6, REXO4, IL1R1, PRCC, FAM161B, MEDAG, ZSCAN5B, TADA2B, ZFP91, CDC14A, EDC4, RALGAPB, EPS8L3, CCAR2, SQSTM1, DAPL1, TBC1D17, TNS3, DENND4B, TULP3, MAGED2,
KMT2D, SON, ALPK3, USP11, AUTS2, POLR3D, TJP3, PPP1R15A, PLEKHA4, TRIO, NFATC4, DUSP9, NHSL2, SORBS3, HSPA12B, KRT8, PODXL, RPUSD4, XIAP, ZMYM1, TAF4, PPFIA1, ARHGEF17, SRSF10, BCL7C,
EOMES, LIG1, GAS2L3, HIVEP1, TJP1, PROSER3, INTS3, MISP, EP400, CEP170B, CDKL5, GSS, KNOP1, CDC25B, NIPBL, KALRN, HMBOX1, ARHGAP21, SP110, KMT2A, CEP250, AKIRIN2, CTPS1, CCDC86, ZZZ3,
TPST2, PKN2, CTTNBP2NL, ADAR, DOT1L, TGM2, NREP, ZMYND8, RTKN, LRCH1, RALY, UBA6, RASAL3, ATXN2, CHD4, MYOM1, RNASEH2A, SIAH2, DTL, AASDH, RAD54L, GTF2I, GSTA1, SYNPO, CCDC74B,
PLEKHA6, TBX2, STMN3, JPH2, ABI2, LARP1, MTCL1, GRB10, ATXN7L2, ZC3H18, RBMX2, KIF20A, ELK4, KLHDC4, RSBN1, KCNH2, ANKIB1, TRIM3, CCDC71, EMD, THRAP3, MAP2, TMEM201, RPL12, XIRP2,
PHOX2A, SCML2, UBAC1, ERF, ERMP1, PRKAG2, SIPA1, LRPPRC, ZC3H12D, SNW1, RAB11FIP2, RBBP8NL, WIPF1, RASGRP1, ZEB2, ZNF629, KCTD14, SETD1B, FOXQ1, TH, DCAF16, SRSF1, CCDC137, MDC1, ARAF,
SRGAP3, MAST4, INPPL1, PEX3, UHRF1, ISL1, TCOF1, ZNF616, NOS2, C2CD4C, LARP1B, ADD2, H1-10, TP53BP1, DGCR8, MAPT, STMN1, PHLDB1, SCARF1, NCOA2, AQP9, MUC5AC, NHS, KMT2B, ABCC5,
RCC1, RBM17, AKAP12, NACAD, EEPD1, RIC8A, PLEKHH1, CDK13, SVIL, FH, PDZD8, CDKN2AIP, SIPA1L3, SLAIN2, RIF1, KANSL1, SAMD4B, CBARP, DMWD, CTDNEP1, HIVEP2, CAMSAP3, MMACHC, NCOA3, RAB3IP,
OXSR1, FOXK2, DLGAP5, FGD1, OBSCN, PCDH17, PTPRF, BOD1L1, RAG2, EPB41L5, FBXO42, ANO2, TICRR, LTN1, NPAT, RSBN1L, TANC1, BRSK1, FAM110B, ZNF507, USP10, ISL2, WNK3, ZSWIM8, TRA2A,
ZC3H13, POLR2B, EYA3, ZNF205, SUPT6H, PLEKHG2, PLEKHG1, ZNF598, ACSL5, MAP7D2, ARHGAP31, LARP4, ARHGAP23, MTOR, ZFYVE16, ZNF521, ZFHX3, GPR162, TNK1, EXPH5, ANKRD13A, ELMO1, PARD3, BAHCC1, METTL14,
USP6NL, KIAA1671, CCT4, ZNF219, SHROOM3, ANKLE2, PPP1R13B, CACNA1H, TRIM41, FZR1, HDAC5, PFKFB2, NOXA1, TGIF1, BAZ2A, PPP4R3B, NCOA1, RAP1GAP2, HTT, TCF7L2, BRF2, ADCY9, NCF2, NKX2-1, HAUS6,
KCTD2, SENP6, RNPS1, KDM2A, ARHGAP22, FASTKD5, ACIN1, NLGN2, KIF18A, HIPK1, MRTFA, KCNH8, PELP1, MYO18B, TOP2A, PKN3, MAP7D1, PML, RRM2, DMTN, NUP153
